Organism: Homo sapiens
Source: ChEA3, GTEx co-expression library
Content: the 300 genes whose expression follows the factor's most closely across GTEx samples

Co-expressed genes (300):
MEF2D, PLEKHF1, TRIM52-AS1, ALPK3, FXYD1, RAB21, KLHL24, C22orf39, NFATC1, SGCA, EYA4, PDLIM5, OBSCN, CNBP, ADSS1, MLIP, TAF12-DT, TMOD1, POLR3GL, TMEM38B, ENO3, ZNF592, MN1, USP13, SH3BGR,
ADCY9, RPL3L, LRRC2, ARRDC2, DMD, PDE4D, PYGM, IP6K3, FYCO1, RAD23A, PROB1, FHL3, PHKA1, KLHL30, TRDN, RAPSN, ASB2, RAPGEF1, UBR3, UBE2D4, PGM1, MYOM1, FILIP1, CMYA5, PHKG1,
EPM2A, TRIM54, SMTNL2, MYO18B, CHMP1B, MACROD1, GMPR, EGLN1, RASA4B, NFE2L1, CKM, SSPN, PACSIN3, JPH1, DNASE1L1, CAV3, YAF2, FUNDC2, TBX15, SLC7A2, RASA4, PFKM, CAND2, MYOZ1, TARS3,
PNRC1, UBE2B, ASB8, NIPSNAP2, RAB12, SNORA31B, SYPL2, SYNPO, ZNF865, ASB12, SDR39U1, JSRP1, MYPN, TAF3, BACH2, KLHL41, PRKCQ, BIN1, ASB10, STAC3, SRL, CAP2, CAND1, NIPSNAP3B, RBM24,
PGPEP1L, C19orf47, OPTN, RYR1, TMEM143, NRAP, PPP3CC, KBTBD12, WHAMM, LMOD3, PPIA, LINC-PINT, CFL2, SNRNP35, PPM1B, HJV, TRIM63, POPDC3, ANKRD23, SMIM26, KPNA1, PTGES3L, CHRNB1, TBC1D17, LIMCH1,
ACTN2, TTN, CACNG6, SCHIP1, MIF4GD, TNNT1, SNRNP27, TRIM72, RPUSD4, TTC33, TMEM233, TAPT1, UNC45B, TNNC1, CLIC5, ITIH6, TXLNB, OSBPL11, MYOM3, LBX1, ASB16, PM20D2, KLHL21, KLHL40, PCBD2,
COQ8A, CACNG1, FEM1A, SMYD1, RAF1, KLHL38, WWP1, ARAF, CLTC, ACVR2B-AS1, TNNI2, UCP3, SPTB, ZNF106, NXPE3, TMEM38A, SNX14, KCNJ11, RHOQ, MYO18A, POLR3E, PERM1, MNAT1, RNF123, PVRIG,
ANXA7, TMOD4, PRKAA2, PDLIM3, KIF13A, IDI2, MYL1, SLC52A2, ANO5, NT5C1A, PLPP7, DDX59, VEZF1, PCNT, MAFA, PDE4DIP, ZNF784, ABCB7, HSPB6, PHTF2, ENDOG, ANKRD39, RILPL1, CAPN3, KCNA7,
DUSP13B, MYBPC1, SELENOK, MYBPC2, PPP1R27, TNNT3, C10orf71, LINC01996, TNNC2, DUSP29, UACA, SBDS, CHCHD3, DDX19A, STYXL2, LINGO4, CDC37L1, LONRF3, MAPK12, DET1, DCAF6, UBE2Q1, FAF2, FOXO1, PITX3,
SOX9-AS1, FITM1, CNNM3-DT, CASQ1, PRKAG3, ECPAS, FBXW9, HEY2, KPNA4, ACTA1, PHYH, RRAGD, MYL11, ZBTB47, LINC01372, MYLK2, MITF, PHF20, CNOT4, DUSP26, MUSTN1, MRLN, SMARCA4, CWF19L2, MCPH1,
NR1H2, GPKOW, CEP170B, EPS15L1, SNORD116-12, SIX4, SLC19A2, USO1, TMLHE, MIR3936HG, ATP2A1, PRECSIT, IMMP2L, MTLN, NFIC, MYH7, GTF2IRD2B, AK1, ASB11, KLF15, MYL2, ART1, HSPB2, TRPT1, PDCD6,
ADHFE1, TADA2B, PRKAB2, PRKRA, NFU1, APOBEC2, ABRA, MB, LINC02308, KBTBD13, MYOT, MIR3936, EMD, TEAD4, PLA2G4C, SRPK3, CTDNEP1, MRPS18A, TNNI1, CTF1, RPP25L, CACNA1S, COX6A2, CDKAL1, NRF1

Transcription factor: ZHX2 (zinc fingers and homeoboxes 2)
